Gene set: Adenomyoma
Species: Homo sapiens
Database: Harmonizome dataset DISEASES Text-mining Gene-Disease Association Evidence Scores 2025
Description: A carcinosarcoma that has_material_basis_in gland and muscle components. (Human Disease Ontology, DOID_2609)
Set type: disease
Association: gene-disease associations from automated text-mining of biomedical literature
Measurement: association by text-mining

Genes (64):
GNRH1, MME, PGR, CALD1, KRT7, AMH, MED12, CYP19A1, KRT20, HOXA10, ESR1, MUC6, SATB2, MUC2, MUC5AC, CDX2, TP53, WT1, CTNNB1, PTEN, OXT, CD34, CEACAM5, CDKN2A, POF1B,
MUC1, JAZF1, MLH1, PRLHR, ZP1, CALB2, PPP2R1A, KIT, NR5A1, HSD17B2, LIF, ARID1A, PAX8, HFM1, KRAS, ISCA1, PHF1, GREB1, NAPSA, ESR2, ANO1, PAX2, FOXL2, DIAPH2, EMG1,
ZP4, HNF1B, PRL, MDM2, CD99L2, KRT8, EPM2A, MSH2, POLE, BHLHA15, PMS2, STAG3, ACIN1, AMACR
